Organism: Homo sapiens
Source: DGIdb

Targets (6):
- NRAS (NRAS proto-oncogene, GTPase): JAX-CKB
- KDR (kinase insert domain receptor): inhibitor; MyCancerGenome, TTD
- KRAS (KRas proto-oncogene, GTPase): CIViC
- HRAS (HRas proto-oncogene, GTPase): JAX-CKB
- BRAF (B-Raf proto-oncogene, serine/threonine kinase): inhibitor; JAX-CKB, MyCancerGenome
- RAF1 (Raf-1 proto-oncogene, serine/threonine kinase): CIViC

Compound: B-RAF/VEGFR-2 INHIBITOR RAF265
